Organism: Homo sapiens
Source: Gene Ontology annotations
Aspect: biological process
Evidence codes: IBA biological aspect of ancestor; IDA direct assay; IEA electronic annotation; IGI genetic interaction; ISM sequence model; ISS sequence or structural similarity

Genes annotated directly (14):
- COLQ (collagen like tail subunit of asymmetric acetylcholinesterase): involved in, IDA PMID:14702351
- NPHS1 (NPHS1 adhesion molecule, nephrin): involved in, IGI with UniProtKB:Q9U3P2 (has input UniProtKB:B1Q236; occurs in HSN) PMID:21858180
- BSN (bassoon presynaptic cytomatrix protein): involved in, IBA; IEA
- MPP4 (MAGUK p55 scaffold protein 4): involved in, ISM PMID:15914641
- BAIAP2 (BAR/IMD domain containing adaptor protein 2): involved in, IEA
- NRXN1 (neurexin 1): involved in, ISS
- SHANK1 (SH3 and multiple ankyrin repeat domains 1): involved in, ISS; IEA
- NLGN2 (neuroligin 2): involved in, ISS; ISS (has input SYT11); IEA
- DAG1 (dystroglycan 1): involved in, IEA
- HSPG2 (heparan sulfate proteoglycan 2): involved in, ISS (part of negative regulation of synaptic transmission, cholinergic)
- DLG4 (discs large MAGUK scaffold protein 4): involved in, IDA PMID:15496675; IBA; IEA
- PCLO (piccolo presynaptic cytomatrix protein): involved in, IBA; IEA
- RELN (reelin): involved in, ISS (occurs in hippocampal neuron); IEA
- NLGN1 (neuroligin 1): involved in, ISS; ISS (has input SYT11)

Genes annotated directly: involved in, IBA (6):
DLG3, DLG1, DLG2, RIC1, STAU1, STAU2

Further genes annotated to more specific terms (41):
C1QL2 C1QL3 CACNG2 CACNG3 CACNG7 CNIH3 ERBB2 ERBB4 EXOC4 GIT1 GPHN GRIP1 GRIP2 HSPB1 KIF5A KIF5B KIF5C LGI1 LHFPL4 LRRC7 MAP1A MAPK8IP3 MECP2 NETO1 NETO2
NPTX1 NRXN2 NRXN3 NSG1 RAB11A RAB27B RAB8A RAPSN SACM1L SCRIB STX3 VPS35 VWC2 ZDHHC12 ZDHHC15 ZDHHC2

GO term: protein localization to synapse
Any process in which a protein is transported to, and/or maintained at the synapse, the junction between a nerve fiber of one neuron and another neuron or muscle fiber or glial cell.
Identifier: GO:0035418
Synonyms: protein localisation to synapse
Parent terms: is a protein localization to cell junction
Child terms with annotated genes: protein localization to postsynapse (33); gephyrin clustering involved in postsynaptic density assembly (5); protein localization to presynapse (10)
